Organism: Homo sapiens
Source: DisGeNET, all sources
Class: Disease or Syndrome

Score below 0.1, mostly text-mined (17):
AHSG, CTAA1, SARDH, HLA-DQB1, LNPEP, SERPINB6, SERPINB3, SERPINB4, SRL, NR1I2, HACD1, CAP1, SORBS1, BRD4, ERVK-6, SLC26A5, ERVK-32

Disease: Allergy to grass pollen
UMLS: C0740919
